Organism: Sus scrofa
Source: Gene Ontology annotations
Aspect: biological process
Evidence codes: IEA electronic annotation

Genes annotated directly (2):
- IFNB1 (interferon beta 1): involved in, IEA
- TBX21 (T-box transcription factor 21): involved in, IEA

GO term: negative regulation of T-helper 2 cell cytokine production
Any process that stops, prevents or reduces the frequency, rate or extent of T-helper 2 cell cytokine production.
Identifier: GO:2000552
Synonyms: negative regulation of Th2 cell cytokine production
Parent terms: is a negative regulation of T cell cytokine production; is a negative regulation of type 2 immune response; is a regulation of T-helper 2 cell cytokine production
Regulates: negatively regulates T-helper 2 cell cytokine production
